Organism: Homo sapiens
Source: Harmonizome dataset DepMap CRISPR Gene Dependency
Set type: cell line
Association: gene-cell line associations by sensitivity of cell line to gene knockdown
Measurement: relative cell proliferation

Genes (851):
AMN1, MIER1, RXRG, CHRDL1, GPR143, PHOX2B, THBS2, FUT3, FASTKD3, C1orf116, SYNE3, WNT16, HPGD, H2BC1, PPP1R3A, P2RY13, SUN3, TMEM116, DHRS7B, MAP1B, DRP2, SKOR2, YOD1, HSD11B1, ARGFX,
ZNF343, ART1, NTMT2, RBPMS, IFRD1, CLK4, ACACB, LRRC3, SCAMP3, SOX11, ST6GALNAC2, RASEF, DOK4, YY2, DMBT1, ZNF768, NEU2, CTNNBIP1, KLHL17, NCR3LG1, CD164L2, PLCL1, CARD16, AMACR, PARP9,
ACP3, HS3ST3B1, ST8SIA2, SPRED2, WDR93, CAPN9, KCNK3, RUFY3, GARIN4, APOB, ZNF662, ZNF646, SLC8B1, OR5B12, GSAP, CHST9, GREM1, AGXT2, SLC13A5, OLAH, CCSER1, SAP30, MKKS, DGKQ, NUDT1,
ZMYND19, OR51E2, ARHGEF4, SLC25A30, ADAMTS16, CDH22, ANKRD33B, GPX7, ZNF326, ANKRD42, GARIN1A, OR13H1, PLEKHG4B, EXO1, INSYN1, SYNE1, UNC45B, ZCCHC2, ZSWIM3, PARD6A, HBP1, TRAF3IP2, FXYD1, UBE2QL1, CREG1,
EPM2A, GRHL3, RERG, TMEM132D, FBXO40, CCDC69, PHOX2A, DDI2, ERCC6, MMP17, MMP24, MAGEH1, LMBR1, TEX261, SDS, CDH26, DUSP3, BLCAP, VWA2, OR8H3, DYNLT1, ADGRG1, HAVCR2, ANKS6, POMGNT1,
GPR151, CASP10, CCAR2, SLC10A6, TMEM81, PLIN1, CR1L, USP3, PLPPR5, OSTM1, ONECUT3, OVCA2, DUOXA1, BCL2, TEK, MYO1E, DNAJB7, SPR, CFAP263, PTTG1IP, PHC2, NUMBL, WRAP73, GLI2, RPH3A,
SPRY4, SLC6A20, MMP16, ISM2, RIMBP3, KIF4B, CPED1, OTX1, PAQR7, UHMK1, TMEM160, PIF1, DCX, TPBGL, FKRP, CEP72, HEMK1, UQCC5, TMEM101, TMCC2, MPPED1, SPA17, PCDHGA12, SLC27A2, CELA3A,
PCCB, MSANTD3, SRRM4, PADI2, SFXN1, COX6A2, ROM1, UBTD1, TRAF3IP3, TRIM21, WWC1, BLTP3A, CNTN2, PTPN14, TRABD2B, FRG1, DSTYK, GLTP, IFNA2, MAIP1, SYPL2, TM4SF1, GBP3, RDH8, OCLN,
CYB561D1, NR6A1, SNCB, OR10G9, CARMIL1, TXNDC5, PXMP2, PRAMEF2, HLA-B, PGRMC1, SUSD2, ABCC1, VPS35L, SLC19A3, IL15RA, FRY, MTMR11, XTBD1, RASGRP1, STMN1, UBL4B, ANGPTL4, ADAMTS20, SPATA21, R3HDM4,
SACK1G, P2RX7, YDJC, IFT43, MAP3K21, ALDH8A1, TCTN1, SNX12, CLEC2L, HCRT, GXYLT1, SLC16A2, OR1A1, MGA, LRRC75A, GCM2, EPB41L3, ACKR3, ACP2, HSPA6, TRMT44, TRMT61B, DACH1, RNASET2, PLEKHA8,
ZBED4, PWWP2A, UBE2F, RTP4, TJP3, GNMT, OR52E4, TBX22, EEIG2, NPBWR1, ATPSCKMT, MSMB, GFPT2, OR13C4, BMPER, KIF3C, GPR32, C6orf89, TMEM170B, IER5L, PRLR, MYCN, CEBPA, SHISA2, SMCHD1,
TMEM213, RILPL2, MYCT1, OR13C3, SST, INHA, NSD2, EPCAM, H1-4, SOWAHA, SHE, SIPA1L2, GPR158, ITGAD, HYAL2, GPATCH2, NPC2, KCNK17, ARMCX1, ACVR1C, FGF3, TSACC, SLC28A3, RNF7, SCNN1A,
TPM1, ARPC5, OBSL1, SYTL5, CDC14B, PDE10A, TULP1, INKA2, UBE2E1, CCDC63, PPP1R16B, NME4, LLGL1, USP24, CDK5, GALNT16, PRR18, FBXO22, SLC16A13, CABP7, ZNF613, ASCL5, MATN1, PRELID3A, GALT,
MIEN1, CPT2, ADGRD1, PDS5B, DMRTA2, NDFIP1, MCM9, GP9, CD82, ARIH2, CHCHD6, GBA1, RNASEL, FBXO45, HLA-DMA, ACBD3, VDAC2, DCAF6, FN3KRP, AXIN1, RAP2A, FAM117B, ZNF746, LIMCH1, KLHL40,
ANGEL2, OR8J3, APOL5, ERMARD, BPIFB6, ARHGDIG, MPPED2, SLC25A53, KALRN, WDFY4, APOA1, ZBTB48, ADORA2B, UVSSA, TIGD6, SPEF1, DCST1, SIPA1L3, FAM194C, CLMN, PHETA1, CARF, TGM3, RTL9, HHIPL1,
AQP2, APCS, MZF1, PLPP3, SCRG1, PLAU, CHAMP1, FAM184A, SELP, SIGLEC1, CEMP1, CD83, TAOK3, INPP5E, DCLK1, ABCC12, CHST2, HCAR1, FOXR2, DNM1, NEURL2, CUL5, FAM53C, GDF10, PDXP,
UQCC6, UBTD2, TAGLN3, CEL, AZU1, PCDHA6, HOXD13, HACE1, SLC37A2, ARRDC2, ANKRD13A, MYT1, SLC4A1AP, DRD1, WFDC5, PFKFB2, APH1B, EPHX4, RNF130, BAZ2A, GGACT, TTLL10, LRRN2, CKM, FCHSD1,
IFT80, RSAD2, EGFL8, PALM, GK5, SLC60A1, KLK12, CDR2, SLFN12, LRG1, EDN2, NOG, KRTCAP2, TIFAB, DUSP12, CAMK2A, EMILIN3, TAS2R46, DLL1, HAO1, H2BC18, DAP, BTBD17, TAOK2, KDM5A,
FMO5, ABCC4, FCN1, IQCC, RET, THAP3, EYA1, CATSPERB, GPA33, FSBP, FAH, SYT16, FGF17, COX4I2, TCEAL3, MAPKAPK2, IGFBP7, SCAI, ZNF780B, CPVL, PPL, HMCES, RHBDD1, CYP2R1, SLC26A1,
CUEDC2, ZNF679, LRIT2, ZNF683, OR2T2, GBX2, IFT172, CAPN7, ROR2, HEPACAM, CARHSP1, ZMYM5, VSIG1, AMBRA1, CSAG1, AKAP8L, TAS2R14, ANKRD31, SDR16C5, ADGRF4, MAGED1, CIMAP1C, PCDHGC3, NHLRC1, ZACN,
BOC, VEGFB, NENF, CLPSL2, MYO18A, ABHD1, AJM1, CD22, FBXO31, BIK, MXD4, SFT2D1, CTLA4, MSLN, PLA2G6, IMMP2L, AGXT, NGFR, ATP13A1, MUC22, TOR1AIP2, TMEM250, MIB1, IL17D, CDK2AP1,
KLHL11, ZNF71, GPR132, LACTB, BAZ1A, ABAT, DPP7, OR2D3, TRMT13, CCN5, SLC12A8, OR51A2, FAM124A, RNF222, EPS8L3, PHLDA3, OVGP1, PM20D2, SELENOO, FGF11, SGCZ, ZMYND11, CA11, DCLK2, TF,
MINDY1, ZFYVE21, PEF1, OR10A3, STX10, PDGFRL, ACVR2A, EPHX1, MICOS13, NME3, ZKSCAN3, FANCF, SWI5, ZNF417, CIMIP1, FAM161A, ATG2B, LRATD2, OR5A2, INSIG1, RASGEF1C, MTFP1, INTU, LCE3A, MPP7,
PTPN7, GLT1D1, A2M, RPH3AL, USP13, OR6B3, ATCAY, HSP90AB1, HROB, TOR1A, ZFP36L2, PPIB, MID1IP1, CIMAP2, BEND2, GABRB2, AADAT, PCMTD2, VWA1, GNG8, CRABP2, COL11A1, CAMKK2, GPR83, ZDHHC4,
TMEM278, ACAD11, SLAIN1, TMEM201, KCNG3, CCL20, NAGPA, ACER2, BTNL8, ZNF93, PTPRT, COPS9, IL31, ALKBH5, HERPUD2, CASP7, NOTO, ARHGEF19, SAMD15, AGPAT4, GLA, NPW, RUFY1, FAM181A, ANXA9,
SMG8, SLC17A7, TYRO3, CNN3, GADD45G, ASB8, AKTIP, TAAR5, TRMT2B, BRD1, ALOX5, ISL2, PITX3, MT1A, RGS17, LRP12, SLC5A6, DRC10, VAV1, DAXX, RNF149, C8orf33, FSCN1, RNF19A, ATE1,
FNDC1, TLNRD1, ANKHD1, CPT1C, PHGR1, FAM177A1, PROCA1, PRDX5, ZNF639, KLHL12, RNF223, CPE, UCN, TSSK3, WIPF3, PMEL, SERPINA7, ARL8A, LAMC2, FMO4, POSTN, SENP2, PRDM14, IFIT2, TOX3,
ZNF569, CHRM5, COXFA4L2, INSR, ICOSLG, AXDND1, OR2L13, LRP8, MUC1, WSB2, NEU1, ZNF609, PVRIG, COL4A3, TUBB6, RTP1, ZMIZ1, TDP1, SEC16B, PDCL2, KMT2C, PAN3, MTF1, SPICE1, ZFPM1,
FBXO36, TRIM4, ZNF777, TMT1A, PTPRR, RAB13, OR2AG1, PBDC1, SRR, TMEM184C, SLC6A5, TMC5, RILP, ZNF25, WDSUB1, HLA-F, ELFN1, SLC22A13, RAB17, SERHL2, LAMA5, ZNF616, NPAS4, RNFT2, PTPDC1,
CTTNBP2NL, SMIM22, FANCC, ASB10, PATZ1, TRAPPC6B, PDXDC1, SLC5A11, DNHD1, ACAD10, HCN1, SH2B1, EMILIN2, PREX2, LHX4, PARP14, FANCE, E2F5, RARA, ASPH, WEE2, CUEDC1, SLX4IP, PARD3B, PIGY,
OR3A1, PRSS48, PRIMA1, URGCP, CSRP1, REXO4, VILL, PDS5A, ACOT11, HINT3, ADGRG2, HNRNPA1L2, MSRB1, C1orf115, SHISA4, ERC2, H2AC8, MKNK2, CHADL, PROK1, SLC2A13, VSX1, DUSP10, IDH3B, NEK2,
HMGN3, R3HCC1L, DEPDC5, GCHFR, CPNE7, CFAP206, MKRN1, LRFN5, CLK2, TRIM61, USP2, TMEM185B, B3GNT4, SZT2, ARHGAP22, RGMA, LONP2, SERPINA1, SAMD12, EIF1B, ZDHHC15, MT1H, DLL3, EXTL1, MYPOP,
KIFAP3, FKBP1A, C19orf44, CLEC10A, ZNF185, TRIM29, WDR44, FBXO2, PXYLP1, CASP1, CATSPER3, CDC25A, LRRC63, PCGF3, NWD1, CAMK2B, PPM1G, OLFML3, MEX3B, NPEPPS, ANTXR2, GFOD2, ZNF324B, STK39, RSRC2,
FANCM, CFAP90, PACSIN3, TNFAIP6, CDC14A, GOLGA6B, PHF19, CIROZ, OLFML1, TRIM22, AKR7A3, FSD1, SPAG1, NT5C1B, TDRD5, ATP6V0A1, HPS6, PCBP3, RPUSD1, KCNJ3, BTN1A1, HEMGN, ZNF174, TBATA, TAMALIN,
DSCAM

Gene set: LAN2
Neuroblastoma cell line (Cancer Dependency Map)
Link: https://depmap.org/portal/cell_line/ACH-001354
